Organism: Homo sapiens
Source: Enrichr library Rare Diseases GeneRIF Gene Lists
Set type: genes associated with a disease
Resource: https://www.ncbi.nlm.nih.gov/gene/about-generif

Genes (20):
- CTLA4 (cytotoxic T-lymphocyte associated protein 4)
- TNFRSF1B (TNF receptor superfamily member 1B)
- TLR9 (toll like receptor 9)
- LTBP1 (latent transforming growth factor beta binding protein 1)
- CCR9 (C-C motif chemokine receptor 9)
- TLR3 (toll like receptor 3)
- C3 (complement C3)
- CEACAM1 (CEA cell adhesion molecule 1)
- TLR6 (toll like receptor 6)
- TLR1 (toll like receptor 1)
- MMP2 (matrix metallopeptidase 2)
- FLT4 (fms related receptor tyrosine kinase 4)
- TLR2 (toll like receptor 2)
- CHIT1 (chitinase 1)
- MBL2 (mannose binding lectin 2)
- MYD88 (MYD88 innate immune signal transduction adaptor)
- FOXC2 (forkhead box C2)
- TLR4 (toll like receptor 4)
- VEGFA (vascular endothelial growth factor A)
- EDN1 (endothelin 1)

Gene list: Lymphatic filariasis
